Organism: Homo sapiens
Source: Harmonizome dataset TISSUES Text-mining Tissue Protein Expression Evidence Scores
Set type: tissue
Association: protein-tissue associations from automated text-mining of biomedical literature
Measurement: association by text-mining

Genes (466):
TCEA1, PVALB, FOS, SMUG1, ACHE, CHAT, BDNF, CALB1, GAD2, CTBS, RBFOX3, NGF, SST, HNMT, SYP, MFGE8, COX5A, CXXC5, MAPT, CIC, GFAP, APOE, NPY, MAOA, SCX,
SLC6A4, GRN, HTR1A, GRIA1, ATP5PF, BCHE, GAD1, SLC1A2, COPS2, SP6, CHRNA4, SLC17A6, ZNF804A, SLC17A7, NLGN3, CALB2, ZNF227, RICTOR, CA4, CAMP, DCDC2, EPHA7, KIAA0319, CNR1, MS4A6E,
NTF3, GIPC3, BCS1L, GTF3C5, GRIN2A, CHRM1, HOMER1, GRIN2B, CCK, MAP2, GRM2, FMR1, RAB3A, SYN1, APP, RORB, AIF1, CA12, SLC18A3, SLC32A1, DBN1, CD9, NRGN, FEV, TH,
TBR1, OPRM1, TBC1D5, AQP4, GIPC2, PRNP, SERINC5, DRD2, PSEN1, SOD2, RTN4, CBS, PDYN, DNAAF4, NPS, HIP1, TAC1, SLC25A12, CASP3, EFNA5, SGCE, SYT13, ENO2, CDH6, DECR1,
MMD, SLC6A1, RBM39, FTCD, CREB1, BTBD3, TPH1, GTF2I, BMP8B, KCNK9, GRIA4, SEZ6, CRH, CA13, CA1, TNC, MS4A6A, GABRA1, COMT, PRSS3, DRD3, NRAP, GRM1, SLC25A11, PDE8B,
P3H4, CLNK, EPHB3, MARCHF7, SKOR1, EPHA4, PRRT2, PTGS2, FBXW11, ALLC, MAPK14, NOS3, NADK, IL1B, GABRA3, C9orf72, OLIG2, PPCDC, SATB2, EGR1, DNTT, GRID1, ATXN3, SLC1A3, ECI2,
PFAS, MAOB, GRM5, TUBA8, DISC1, HCRT, POMC, ABLIM1, NRXN2, ADCY1, TARDBP, ACD, BTBD9, SEMA3G, FKBPL, GPHN, MARCHF6, ACKR5, IQCB1, JUN, NCAN, GJD2, ELP1, CA14, CALM3,
CALM2, CALM1, KCNC2, NGFR, SNORA29, CUTA, TAP1, APOBEC3C, ALB, INS, BRI3, SLC6A3, MBP, CNP, GDF5, NTS, VRK2, MDGA1, NAPG, SP9, MGAM, CAMK2G, ADCY2, MRPS7, MECP2,
MYO18B, NTF4, NRXN1, LIPF, PLCB1, PMF1, EIF4G2, TMEM245, CSTB, DBH, FBLIM1, DOHH, BLVRA, FCN3, SLC18A2, NR2F1, HSPA4, PLAT, BACE1, LMO4, FGF2, PPP1R7, CCT6A, PPCS, PDIA4,
GPX5, SRR, GPX4, HTR3A, NLGN1, TNF, GRM4, NDUFS1, LRRC4, CPM, GPX1, NDUFV2, FRAT2, MTR, CHM, MMUT, PSMC5, DNAH8, SDF4, TUBB2B, HTR1B, TSPO, CCT2, NVL, ZRANB2,
RAB3GAP1, ACE, EFNA2, FANCL, DRD4, TDP2, TIMM13, FBXO44, NTNG2, GRIA2, TIMM8A, ARC, CRHR1, BIN1, DCX, ZNF185, UBE2V2, ACTG1, CDH8, LRP5, BAX, NAGLU, CCT5, CAMTA1, MAP2K5,
PCDH17, APOBEC3A, TNN, FTL, OTX1, PER2, SLC1A6, ALDH5A1, LXN, PCDH7, FTH1, ELP2, PCDH9, LEP, MAZ, NAA10, MSH4, PPP1R9B, ACER3, GRIK1, B3GAT1, S100B, GTF2IRD1, UBE2K, SEMG1,
CP, RXFP4, HSPA1A, NLGN2, DEPTOR, MAP1B, TBX1, GDNF, NKD2, PDE4B, ADORA1, GABRA2, PRB3, ACTB, MT4, RELN, NR3C1, GLUL, CHMP2B, GABBR1, NR3C2, KIDINS220, P2RX7, NRXN3, HLF,
CORT, SRA1, DNAJC15, VIM, DRD1, PTN, ACP4, VIP, HTT, SUCLG2, CREM, PCDH1, MPO, NKD1, EPO, WNT10A, PTPRZ1, PENK, CABP1, GAP43, SYPL1, TNR, THOP1, CPZ, IL13RA1,
MYRF, EDN1, LRRC4C, P2RY6, WDR1, ATP6V0C, ADA, FRAT1, PCSK7, CEBPZ, NFKB1, PDE8A, DLD, LPP, IGF1, DGAT2L6, PRSS21, NEFL, DNPEP, TUBA1A, ENO1, RNASEH2A, CRLF1, GLB1, GTF3C1,
DEGS1, GYPE, PNPO, SLC3A1, LARS1, PARK7, CHL1, ANPEP, SEMA3A, S100A13, NRP2, GHRHR, MUC15, ZFYVE1, HK1, GRIN2D, PAX6, GRK5, ANKRD2, PCDH10, MAP6, SPEN, SECISBP2, SCIN, FOSB,
CLN5, HCN3, EPHB6, PXDN, HCN1, HCN2, RAC2, KCNB2, KCNC1, NEUROD2, NALF2, CMAS, SEMA3B, ACAP3, GRIN3A, CYLD, RXFP3, EGR4, LSM4, REXO2, CASP5, LINGO1, SLC38A1, RAPGEF4, STIM2,
DLX5, LSAMP, DFFB, CAPN15, DDN, ADRA1D, FABP9, NT5C2, RTN4R, ALDH1B1, ADNP, HOXC6, DLX6, ITPR2, BHLHE22, RBM10, RAB2A, KIN, LDB1, SEMA3C, ASPM, NPAS2, CES2, GALR3, DYNLL1,
AK2, PTCH2, NCF4, KCNC4, CLTC, KLK4, RASA1, MIR137, BACE2, PRPS1, PSMB4, SERPINF2, TOLLIP, SELENOS, ATXN7, ADCYAP1

Gene list: parietal lobe
The upper central lobe of the cerebral hemisphere, separated from the temporal lobe below by the lateral sulcus, but continuous at the posterior end of that sulcus, and separated from the frontal lobe by the central sulcus. Behind, it is continuous with the occipital lobe on the lateral surface, but separated from it by the parietooccipital sulcus on the medial surface. (BRENDA Tissue and Enzyme Source Ontology, BTO_0001001)
